# methylation-dependent protein binding (GO:0140034)

Organism: Homo sapiens
Source: miEAA, GO Annotations indirect mature

microRNAs (12):
hsa-miR-6830-3p, hsa-miR-132-3p, hsa-miR-6832-3p, hsa-miR-21-5p, hsa-miR-6756-3p, hsa-miR-769-3p, hsa-miR-375-3p, hsa-miR-3127-3p, hsa-miR-4713-5p, hsa-miR-212-3p, hsa-miR-6867-3p, hsa-miR-629-3p
